Phenotype: embryonic/larval ganglionic tracheal branch 2
Species: Drosophila melanogaster
Database: FlyBase phenotype annotations (phenotypic class, or the anatomical structure affected)
Description: Any embryonic/larval ganglionic tracheal branch (FBbt:00000325) that is part of some tracheal metamere 2 (FBbt:00005027).
Identifier: FBbt:00000328
Synonyms: GB2
Parent terms: is a embryonic/larval ganglionic tracheal branch; part of tracheal metamere 2

Genes whose perturbation gives this phenotype (3):
- sty (sprouty): sty<Δ5> (cell non-autonomous, somatic clone) PMID:9458049
- tkv (thickveins): tkv<8> (embryonic stage) PMID:7720555
- unpg (unplugged): unpg<r225> PMID:8582298; unpg<r37> PMID:8582298; unpg<r1> PMID:8582298
